Organism: Mus musculus
Source: Alliance of Genome Resources disease annotations
Evidence codes: IEA electronic annotation

Associated genes (2):
- Rnf113a1 (ring finger protein 113A1): implicated via orthology, IEA based on RNF113A (Hsa)
- Rnf113a2 (ring finger protein 113A2): implicated via orthology, IEA based on RNF113A (Hsa)

Disease: nonphotosensitive trichothiodystrophy 5
A nonphotosensitive trichothiodystrophy characterized by sparse and brittle hair, facial dysmorphism, global developmental delays, growth deficiency, hypogonadism, and structural brain abnormalities that has material basis in hemizygous mutation in the RNF113A gene on chromosome Xq24.
Identifier: DOID:0111868
Synonyms: RNF113A-RELATED CONDITION; TTD5
Parent terms: is a X-linked dominant disease; is a nonphotosensitive trichothiodystrophy
